# FOXA2 (forkhead box A2)

Organism: Homo sapiens
Source: TransmiR v3, ChIP-seq

Level 1: binding at a predicted promoter (668):
hsa-let-7g hsa-mir-10393 hsa-mir-7113 hsa-mir-3939 hsa-mir-6073 hsa-mir-3151 hsa-mir-6730 hsa-mir-339 hsa-mir-549a hsa-mir-4764 hsa-mir-1302-10 hsa-mir-3184 hsa-mir-2681 hsa-mir-3682 hsa-mir-3156-3 hsa-mir-4490 hsa-mir-4286 hsa-mir-4420 hsa-mir-660 hsa-mir-4645 hsa-mir-6741 hsa-mir-6842 hsa-mir-7703 hsa-mir-144 hsa-mir-10396b
hsa-mir-4761 hsa-mir-6715b hsa-mir-3688-2 hsa-mir-29b-2 hsa-mir-4796 hsa-mir-3680-2 hsa-mir-1245b hsa-mir-378h hsa-mir-653 hsa-mir-9718 hsa-mir-595 hsa-mir-3622a hsa-mir-548h-5 hsa-mir-193b hsa-mir-10401 hsa-mir-4304 hsa-mir-3199-1 hsa-mir-495 hsa-mir-1200 hsa-mir-551a hsa-mir-6716 hsa-mir-4529 hsa-mir-3126 hsa-mir-6854 hsa-mir-8082
hsa-mir-3152 hsa-mir-3171 hsa-mir-3609 hsa-mir-4710 hsa-mir-3975 hsa-mir-5585 hsa-mir-8066 hsa-mir-500a hsa-mir-27b hsa-mir-4713 hsa-mir-6738 hsa-mir-5687 hsa-mir-1262 hsa-mir-484 hsa-mir-3664 hsa-mir-5707 hsa-mir-4442 hsa-mir-4747 hsa-mir-6737 hsa-mir-4653 hsa-mir-5571 hsa-mir-6859-2 hsa-mir-4790 hsa-mir-103a-1 hsa-mir-3940
hsa-mir-4776-1 hsa-mir-10526 hsa-mir-7150 hsa-mir-4767 hsa-mir-4424 hsa-mir-4472-2 hsa-mir-6797 hsa-mir-7843 hsa-mir-3913-1 hsa-mir-9-3 hsa-mir-216b hsa-mir-6749 hsa-mir-550a-2 hsa-mir-27a hsa-mir-12125 hsa-mir-7-3 hsa-mir-6083 hsa-mir-6775 hsa-mir-1256 hsa-mir-1234 hsa-mir-4688 hsa-mir-4276 hsa-mir-4738 hsa-mir-922 hsa-mir-4797
hsa-mir-3137 hsa-mir-6801 hsa-mir-3141 hsa-mir-29c hsa-mir-12118 hsa-mir-31 hsa-mir-6750 hsa-mir-3133 hsa-mir-331 hsa-mir-4660 hsa-mir-6837 hsa-mir-491 hsa-mir-4654 hsa-mir-216a hsa-mir-5186 hsa-mir-7111 hsa-mir-3912 hsa-mir-5011 hsa-mir-7978 hsa-mir-4746 hsa-mir-5692c-2 hsa-mir-6511a-2 hsa-mir-6785 hsa-mir-7152 hsa-mir-4716
hsa-mir-8079 hsa-mir-4452 hsa-mir-6886 hsa-let-7d hsa-mir-563 hsa-mir-4649 hsa-mir-3183 hsa-mir-584 hsa-mir-4640 hsa-mir-4776-2 hsa-mir-548aa-2 hsa-mir-6769a hsa-mir-4665 hsa-mir-217 hsa-mir-4687 hsa-mir-4464 hsa-mir-1228 hsa-mir-4672 hsa-mir-7161 hsa-mir-125b-1 hsa-mir-4282 hsa-mir-4683 hsa-mir-3649 hsa-mir-3085 hsa-mir-4774
hsa-mir-5092 hsa-mir-1185-1 hsa-mir-5580 hsa-mir-24-2 hsa-mir-320c-1 hsa-mir-3188 hsa-mir-4312 hsa-mir-4540 hsa-mir-544a hsa-mir-4794 hsa-mir-8053 hsa-mir-4705 hsa-mir-7160 hsa-mir-188 hsa-mir-4524b hsa-mir-3684 hsa-mir-4511 hsa-mir-3614 hsa-mir-4500 hsa-mir-3199-2 hsa-mir-6786 hsa-mir-1267 hsa-mir-378b hsa-mir-502 hsa-mir-6810
hsa-mir-24-1 hsa-mir-7850 hsa-mir-101-2 hsa-mir-4432 hsa-mir-3925 hsa-mir-6132 hsa-mir-6081 hsa-mir-7112 hsa-mir-12119 hsa-mir-4694 hsa-mir-30a hsa-mir-6770-3 hsa-mir-3916 hsa-mir-3678 hsa-mir-489 hsa-mir-3122 hsa-mir-758 hsa-mir-6770-2 hsa-mir-6068 hsa-mir-6850 hsa-mir-548v hsa-mir-571 hsa-mir-3917 hsa-mir-4661 hsa-mir-6800
hsa-mir-6513 hsa-mir-8081 hsa-mir-4440 hsa-mir-483 hsa-mir-6773 hsa-mir-4691 hsa-mir-6889 hsa-mir-6074 hsa-mir-564 hsa-mir-323a hsa-mir-466 hsa-mir-6505 hsa-mir-1537 hsa-mir-8076 hsa-mir-1538 hsa-mir-6883 hsa-mir-5087 hsa-mir-4642 hsa-mir-381 hsa-mir-3605 hsa-mir-885 hsa-mir-4434 hsa-mir-550b-1 hsa-mir-142 hsa-mir-1302-9
hsa-mir-6823 hsa-mir-431 hsa-mir-5696 hsa-mir-548ag-1 hsa-mir-379 hsa-mir-6772 hsa-mir-486-1 hsa-mir-4301 hsa-mir-5197 hsa-mir-199a-2 hsa-mir-1244-3 hsa-mir-6529 hsa-mir-548ak hsa-mir-3911 hsa-mir-3159 hsa-mir-12115 hsa-mir-433 hsa-mir-2909 hsa-mir-558 hsa-mir-4469 hsa-mir-889 hsa-mir-29a hsa-mir-548aq hsa-mir-423 hsa-mir-649
hsa-mir-4495 hsa-mir-3622b hsa-mir-4269 hsa-mir-944 hsa-mir-1270 hsa-mir-500b hsa-mir-1302-3 hsa-mir-10398 hsa-mir-2467 hsa-mir-4494 hsa-mir-342 hsa-mir-6882 hsa-mir-5689 hsa-mir-1909 hsa-mir-4496 hsa-mir-6822 hsa-mir-1251 hsa-mir-493 hsa-mir-6894 hsa-mir-8065 hsa-mir-153-2 hsa-mir-7849 hsa-mir-6745 hsa-mir-760 hsa-mir-10397
hsa-mir-345 hsa-mir-181b-1 hsa-mir-663b hsa-mir-4273 hsa-mir-4711 hsa-mir-3197 hsa-mir-154 hsa-mir-587 hsa-mir-93 hsa-mir-494 hsa-mir-663a hsa-mir-12128 hsa-mir-6868 hsa-mir-6824 hsa-mir-4472-1 hsa-mir-7856 hsa-mir-4793 hsa-mir-4668 hsa-mir-3606 hsa-mir-411 hsa-mir-4536-1 hsa-mir-362 hsa-mir-4517 hsa-mir-3164 hsa-mir-4678
hsa-mir-3129 hsa-mir-12120 hsa-mir-455 hsa-mir-548z hsa-mir-3913-2 hsa-mir-6838 hsa-mir-606 hsa-mir-3149 hsa-mir-2053 hsa-mir-3926-2 hsa-mir-23a hsa-mir-6843 hsa-mir-6724-3 hsa-mir-8064 hsa-mir-6724-2 hsa-mir-3926-1 hsa-mir-1302-4 hsa-mir-3174 hsa-mir-3714 hsa-mir-8054 hsa-mir-622 hsa-mir-10522 hsa-mir-4734 hsa-mir-1260b hsa-mir-550a-3
hsa-mir-6751 hsa-mir-299 hsa-mir-501 hsa-mir-4465 hsa-mir-1184-1 hsa-mir-4313 hsa-mir-1273c hsa-mir-2116 hsa-mir-3976 hsa-mir-3180-1 hsa-mir-548x hsa-mir-8485 hsa-mir-1263 hsa-mir-139 hsa-mir-6811 hsa-mir-198 hsa-mir-190b hsa-mir-8087 hsa-mir-5088 hsa-mir-4285 hsa-mir-6721 hsa-let-7b hsa-mir-661 hsa-mir-634 hsa-mir-11401
hsa-mir-205 hsa-mir-1238 hsa-mir-8078 hsa-mir-4290 hsa-mir-6124 hsa-mir-4530 hsa-mir-106b hsa-mir-2276 hsa-mir-4696 hsa-mir-548t hsa-mir-548u hsa-mir-8089 hsa-mir-3167 hsa-mir-4310 hsa-mir-7107 hsa-mir-4799 hsa-mir-6787 hsa-mir-6511b-1 hsa-mir-3665 hsa-mir-3675 hsa-mir-3135a hsa-mir-548at hsa-mir-9903 hsa-mir-711 hsa-mir-548ax
hsa-mir-543 hsa-mir-3191 hsa-mir-616 hsa-mir-3132 hsa-mir-6724-4 hsa-mir-1976 hsa-mir-5192 hsa-mir-508 hsa-mir-181d hsa-mir-25 hsa-mir-6767 hsa-mir-548as hsa-mir-3196 hsa-mir-5002 hsa-mir-671 hsa-mir-3194 hsa-mir-1302-2 hsa-mir-4708 hsa-mir-8056 hsa-mir-3910-1 hsa-mir-1843 hsa-mir-556 hsa-mir-1197 hsa-mir-5690 hsa-mir-4681
hsa-mir-4468 hsa-mir-487b hsa-mir-6829 hsa-mir-12126 hsa-mir-3145 hsa-mir-4280 hsa-mir-23b hsa-mir-626 hsa-mir-2682 hsa-mir-3185 hsa-mir-4466 hsa-mir-4700 hsa-mir-3668 hsa-mir-4712 hsa-mir-6859-4 hsa-mir-676 hsa-mir-365a hsa-mir-4666b hsa-mir-135a-2 hsa-mir-3686 hsa-mir-6728 hsa-mir-3180-3 hsa-mir-451a hsa-mir-548h-2 hsa-mir-7845
hsa-mir-3661 hsa-mir-6501 hsa-mir-5698 hsa-mir-214 hsa-mir-1226 hsa-mir-422a hsa-mir-6867 hsa-mir-937 hsa-mir-583 hsa-mir-6852 hsa-mir-655 hsa-mir-3929 hsa-mir-6744 hsa-mir-492 hsa-mir-4526 hsa-mir-621 hsa-mir-8088 hsa-mir-580 hsa-mir-3124 hsa-mir-204 hsa-mir-4663 hsa-mir-6828 hsa-mir-4777 hsa-mir-1266 hsa-mir-4471
hsa-mir-2115 hsa-mir-6735 hsa-mir-6085 hsa-mir-605 hsa-mir-181a-1 hsa-mir-7973-2 hsa-mir-3648-1 hsa-mir-3919 hsa-mir-4676 hsa-mir-28 hsa-mir-6879 hsa-mir-4291 hsa-mir-329-1 hsa-mir-3680-1 hsa-mir-1252 hsa-mir-3180-2 hsa-mir-5093 hsa-mir-603 hsa-mir-8085 hsa-mir-3148 hsa-mir-6740 hsa-mir-5694 hsa-mir-4758 hsa-mir-4763 hsa-mir-3150b
hsa-mir-215 hsa-mir-140 hsa-mir-6805 hsa-mir-193a hsa-mir-5190 hsa-mir-380 hsa-mir-6506 hsa-mir-10396a hsa-mir-553 hsa-mir-12132 hsa-mir-7706 hsa-mir-6131 hsa-mir-4637 hsa-mir-1293 hsa-mir-486-2 hsa-mir-6770-1 hsa-mir-629 hsa-mir-4497 hsa-mir-4671 hsa-mir-3161 hsa-mir-196b hsa-mir-107 hsa-mir-770 hsa-mir-1193 hsa-mir-4479
hsa-mir-612 hsa-mir-6771 hsa-mir-330 hsa-mir-5188 hsa-mir-6511a-1 hsa-mir-377 hsa-mir-6794 hsa-mir-4328 hsa-mir-12136 hsa-mir-5699 hsa-mir-6799 hsa-mir-181b-2 hsa-mir-4519 hsa-mir-6762 hsa-mir-1305 hsa-mir-5706 hsa-mir-642a hsa-mir-4256 hsa-mir-3193 hsa-mir-618 hsa-mir-6510 hsa-mir-4698 hsa-mir-1185-2 hsa-mir-4314 hsa-mir-639
hsa-mir-1225 hsa-mir-4721 hsa-mir-4504 hsa-mir-600 hsa-mir-3163 hsa-mir-4726 hsa-mir-6724-1 hsa-mir-1291 hsa-mir-4260 hsa-mir-1229 hsa-mir-185 hsa-mir-5582 hsa-mir-3941 hsa-mir-320b-1 hsa-mir-548c hsa-mir-4999 hsa-mir-3180-5 hsa-mir-4648 hsa-mir-3648-2 hsa-mir-8073 hsa-mir-617 hsa-mir-3927 hsa-mir-5703 hsa-mir-514b hsa-mir-7162
hsa-mir-1307 hsa-mir-4441 hsa-mir-4768 hsa-mir-670 hsa-mir-658 hsa-mir-1825 hsa-mir-3681 hsa-mir-6815 hsa-mir-9-2 hsa-mir-548av hsa-mir-137 hsa-mir-4760 hsa-mir-6853 hsa-mir-5787 hsa-mir-548a-1 hsa-mir-5187 hsa-mir-4729 hsa-mir-1245a hsa-mir-12122 hsa-mir-4644 hsa-let-7a-3 hsa-mir-561 hsa-mir-5705 hsa-mir-759 hsa-mir-1301
hsa-mir-1182 hsa-mir-4521 hsa-mir-4638 hsa-mir-4741 hsa-mir-3202-1 hsa-mir-3690-1 hsa-mir-4455 hsa-mir-3934 hsa-mir-4258 hsa-mir-92b hsa-mir-3660 hsa-mir-122b hsa-mir-10399 hsa-mir-10523 hsa-mir-8070 hsa-mir-496 hsa-mir-3619 hsa-mir-6076 hsa-mir-7151 hsa-mir-620 hsa-mir-532 hsa-mir-3180-4 hsa-mir-4658 hsa-mir-4437 hsa-mir-7844
hsa-mir-12130 hsa-mir-1279 hsa-mir-590 hsa-mir-151a hsa-mir-5010 hsa-mir-2052 hsa-mir-7973-1 hsa-mir-640 hsa-mir-4486 hsa-mir-548f-2 hsa-mir-6077 hsa-mir-3650 hsa-mir-4306 hsa-mir-6895 hsa-mir-625 hsa-mir-1243 hsa-mir-6847 hsa-mir-211 hsa-mir-4305 hsa-mir-6795 hsa-mir-103a-2 hsa-mir-1915 hsa-mir-8083 hsa-mir-1827 hsa-mir-3200
hsa-mir-5684 hsa-mir-30c-2 hsa-mir-1236 hsa-mir-4659b hsa-mir-29b-1 hsa-mir-378e hsa-mir-9899 hsa-mir-4429 hsa-mir-181c hsa-mir-6753 hsa-mir-4732 hsa-mir-568 hsa-mir-4317 hsa-mir-7159 hsa-mir-6127 hsa-mir-5693 hsa-mir-4476 hsa-mir-9898 hsa-mir-145 hsa-mir-181a-2 hsa-mir-3672 hsa-mir-4477a hsa-let-7f-1 hsa-mir-8067 hsa-mir-874
hsa-mir-4762 hsa-mir-3688-1 hsa-mir-1244-2 hsa-mir-4692 hsa-mir-4635 hsa-mir-608 hsa-mir-539 hsa-mir-329-2 hsa-mir-1255a hsa-let-7a-1 hsa-mir-555 hsa-mir-4659a hsa-mir-130a hsa-mir-12135 hsa-mir-143 hsa-mir-194-1 hsa-mir-6072 hsa-mir-601

Level 2: binding at a promoter supported by high-throughput data (338):
hsa-mir-4680, hsa-mir-588, hsa-mir-4781, hsa-mir-6839, hsa-mir-6791, hsa-mir-4293, hsa-mir-6504, hsa-mir-4435-1, hsa-mir-122, hsa-mir-101-1, hsa-mir-4727, hsa-mir-1278, hsa-mir-6833, hsa-mir-6508, hsa-mir-4666a, hsa-mir-5009, hsa-mir-589, hsa-mir-3146, hsa-mir-643, hsa-mir-19a, hsa-mir-7109, hsa-mir-611, hsa-mir-623, hsa-mir-6759, hsa-mir-6133,
hsa-mir-4766, hsa-mir-6723, hsa-let-7a-2, hsa-mir-6844, hsa-mir-4263, hsa-mir-4744, hsa-mir-7848, hsa-mir-4315-2, hsa-mir-3189, hsa-mir-1469, hsa-mir-3128, hsa-mir-4784, hsa-mir-1268b, hsa-mir-5688, hsa-mir-604, hsa-mir-128-1, hsa-mir-7853, hsa-mir-548y, hsa-mir-630, hsa-mir-6888, hsa-mir-3662, hsa-mir-4296, hsa-mir-4714, hsa-mir-4701, hsa-mir-3646,
hsa-mir-576, hsa-mir-4753, hsa-mir-99a, hsa-mir-628, hsa-mir-6719, hsa-mir-4735, hsa-mir-6070, hsa-mir-5006, hsa-mir-4779, hsa-mir-3920, hsa-mir-3179-4, hsa-mir-4503, hsa-mir-578, hsa-mir-3607, hsa-mir-1257, hsa-mir-148b, hsa-mir-499a, hsa-mir-554, hsa-mir-378j, hsa-mir-3657, hsa-mir-6831, hsa-mir-6859-1, hsa-mir-544b, hsa-mir-3136, hsa-mir-6873,
hsa-mir-3121, hsa-mir-4467, hsa-let-7c, hsa-mir-4742, hsa-mir-3142, hsa-mir-887, hsa-mir-6516, hsa-mir-6758, hsa-mir-6866, hsa-mir-6890, hsa-mir-591, hsa-mir-636, hsa-mir-7704, hsa-mir-6840, hsa-mir-3140, hsa-mir-1281, hsa-mir-559, hsa-mir-664b, hsa-mir-2861, hsa-mir-5590, hsa-mir-1273d, hsa-mir-6755, hsa-mir-5692b, hsa-mir-3610, hsa-mir-4315-1,
hsa-mir-4800, hsa-mir-33a, hsa-mir-146a, hsa-mir-1322, hsa-mir-196a-1, hsa-mir-129-2, hsa-mir-3677, hsa-mir-4748, hsa-mir-1282, hsa-mir-6733, hsa-mir-3116-1, hsa-mir-6862-1, hsa-mir-4447, hsa-mir-6748, hsa-mir-548s, hsa-mir-6798, hsa-mir-100, hsa-mir-548d-1, hsa-mir-4750, hsa-mir-3652, hsa-mir-562, hsa-mir-3117, hsa-mir-3153, hsa-mir-4633, hsa-mir-6869,
hsa-mir-3960, hsa-mir-4699, hsa-mir-2113, hsa-mir-609, hsa-mir-4525, hsa-mir-17, hsa-mir-7106, hsa-mir-613, hsa-mir-3160-1, hsa-mir-548e, hsa-mir-548al, hsa-mir-6834, hsa-mir-647, hsa-mir-6806, hsa-mir-1914, hsa-mir-6793, hsa-mir-6818, hsa-mir-7851, hsa-mir-5579, hsa-mir-4785, hsa-mir-574, hsa-mir-615, hsa-mir-4795, hsa-mir-302c, hsa-mir-3158-1,
hsa-mir-632, hsa-mir-302d, hsa-mir-627, hsa-mir-5682, hsa-mir-6859-3, hsa-mir-582, hsa-mir-4789, hsa-mir-147b, hsa-mir-2355, hsa-mir-15a, hsa-mir-548aw, hsa-mir-6872, hsa-mir-6819, hsa-mir-5089, hsa-mir-3179-1, hsa-mir-3198-2, hsa-mir-3655, hsa-mir-6848, hsa-mir-5001, hsa-mir-5091, hsa-mir-939, hsa-mir-762, hsa-mir-10a, hsa-mir-3119-2, hsa-mir-3651,
hsa-mir-635, hsa-mir-454, hsa-mir-4523, hsa-mir-4651, hsa-mir-375, hsa-mir-4733, hsa-mir-26a-2, hsa-mir-4444-1, hsa-mir-548bb, hsa-mir-4802, hsa-mir-30d, hsa-mir-1284, hsa-mir-4438, hsa-mir-3671, hsa-mir-6779, hsa-mir-4295, hsa-mir-6849, hsa-mir-3942, hsa-mir-1289-1, hsa-mir-3192, hsa-mir-4485, hsa-mir-18a, hsa-mir-6803, hsa-mir-1178, hsa-mir-320a,
hsa-mir-548ar, hsa-mir-3613, hsa-mir-3656, hsa-mir-301a, hsa-mir-4448, hsa-mir-21, hsa-mir-30b, hsa-mir-4706, hsa-mir-3921, hsa-mir-4259, hsa-mir-367, hsa-mir-19b-1, hsa-mir-3181, hsa-mir-8077, hsa-mir-548f-3, hsa-mir-4756, hsa-mir-4639, hsa-mir-1539, hsa-mir-4307, hsa-mir-1913, hsa-mir-597, hsa-mir-6781, hsa-mir-3130-2, hsa-mir-3653, hsa-mir-1205,
hsa-mir-708, hsa-mir-4751, hsa-mir-4804, hsa-mir-1249, hsa-mir-2117, hsa-mir-3115, hsa-mir-4771-2, hsa-mir-4515, hsa-mir-3150a, hsa-mir-16-1, hsa-mir-34a, hsa-mir-5094, hsa-mir-6827, hsa-mir-5090, hsa-mir-4775, hsa-mir-6717, hsa-mir-6862-2, hsa-mir-5702, hsa-mir-20a, hsa-mir-15b, hsa-mir-6512, hsa-mir-8057, hsa-mir-7854, hsa-mir-877, hsa-mir-2110,
hsa-mir-1303, hsa-mir-4435-2, hsa-mir-30c-1, hsa-mir-641, hsa-mir-4451, hsa-mir-5591, hsa-mir-940, hsa-mir-3144, hsa-mir-3666, hsa-mir-942, hsa-mir-3654, hsa-mir-148a, hsa-mir-6875, hsa-mir-1258, hsa-mir-3064, hsa-mir-194-2, hsa-mir-186, hsa-mir-659, hsa-mir-6804, hsa-mir-6780a, hsa-mir-192, hsa-mir-5047, hsa-mir-581, hsa-mir-586, hsa-mir-644a,
hsa-mir-7705, hsa-mir-4457, hsa-mir-638, hsa-mir-2277, hsa-mir-302b, hsa-mir-6514, hsa-mir-4270, hsa-mir-4728, hsa-let-7i, hsa-mir-2278, hsa-mir-6877, hsa-mir-5000, hsa-mir-6125, hsa-mir-4664, hsa-mir-320b-2, hsa-mir-761, hsa-mir-936, hsa-mir-938, hsa-mir-32, hsa-mir-7-1, hsa-mir-5194, hsa-mir-4506, hsa-mir-92a-1, hsa-mir-1248, hsa-mir-933,
hsa-mir-16-2, hsa-mir-1304, hsa-mir-552, hsa-mir-4422, hsa-mir-1287, hsa-mir-6832, hsa-mir-6851, hsa-mir-4459, hsa-mir-5584, hsa-mir-548l, hsa-mir-6826, hsa-mir-6802, hsa-mir-6891, hsa-mir-8086, hsa-mir-302a, hsa-mir-4470, hsa-mir-3157, hsa-mir-4453, hsa-mir-4723, hsa-mir-4522, hsa-mir-4720, hsa-mir-3170, hsa-mir-1302-11, hsa-mir-125b-2, hsa-mir-26b,
hsa-mir-6878, hsa-mir-6739, hsa-mir-6814, hsa-mir-6727, hsa-mir-3125, hsa-mir-218-1, hsa-mir-593, hsa-mir-3134, hsa-mir-1296, hsa-mir-3938, hsa-mir-6766, hsa-mir-4685, hsa-mir-30e
